# PMC8765667-pbio.3001065.s013.xlsx-Metascape Annotation UP-original Id

Organism: Homo sapiens
Source: Enrichr library Rummagene signatures
Set type: gene sets mined from supplementary tables of open-access papers
Resource: https://rummagene.com/

Labelled up (1391):
AADAC, AASDH, AASS, ABCE1, ABHD3, ABHD6, ABI2, ABL2, ACER2, ACHE, ACRBP, ACSBG2, ACSL1, ACSL6, ACTN2, ACTR6, ADAM8, ADAP2, ADAR, ADCY10, ADGRF3, AEBP2, AEN, AFDN, AFF4,
AGMAT, AGO2, AGR2, AGR3, AHCTF1, AHSA1, AIFM3, AIM2, AJM1, AKAP9, ALB, AMOT, AMOTL2, AMPD3, ANGPT2, ANKLE2, ANKRD1, ANKRD12, ANKRD24, ANKRD26, ANKRD33B, AOC2, AOC3, AP3M1, AP3M2,
APOA1, APOBEC3B, APOBEC3D, APOBEC3F, APOBEC3G, APOBEC3H, APOL1, APOL2, APOL6, APTX, AQP6, ARAP2, ARFGEF2, ARG2, ARHGAP21, ARHGAP5, ARHGAP9, ARHGDIG, ARHGEF38, ARID4B, ARIH1, ARL5B, ARMCX2, ARMCX5-GPRASP2, ARRDC3,
ATAD2B, ATAD3A, ATAD3B, ATAD3C, ATF3, ATF7IP, ATOSA, ATP2B3, ATP2C1, ATR, AUP1, AVIL, AZI2, B3GALNT2, B3GNT4, BACH2, BAG2, BAG3, BANF1, BANP, BATF, BATF2, BAZ1A, BAZ2B, BBC3,
BCCIP, BCL2, BCLAF1, BCO2, BDKRB2, BHLHE41, BIRC2, BLNK, BLZF1, BMAL2, BMI1, BMPR2, BRAF, BRCA2, BRIP1, BRIX1, BTBD8, BTC, BTG1, BTLA, BTRC, C1GALT1, C2CD4B, C9, CABP5,
CACNA1I, CACYBP, CALCRL, CALR, CAMSAP2, CAP2, CAPN15, CAPN7, CASP1, CASP8, CASP9, CASS4, CATSPER3, CATSPERE, CBARP, CBFB, CBLB, CCAR1, CCDC116, CCDC117, CCDC154, CCDC194, CCDC66, CCDC68, CCDC93,
CCNA2, CCNC, CCNJ, CCNL1, CCNT2, CCNYL1, CCNYL2, CCNYL3, CCP110, CCR1, CCT3, CCT4, CCT5, CCT6A, CD274, CD2AP, CD38, CD55, CD83, CDC14A, CDHR2, CDK17, CDKAL1, CDKL5, CEBPZ,
CEL, CEMIP2, CEP126, CEP162, CEP350, CEP44, CEPT1, CERT1, CETN3, CFAP263, CGAS, CGB1, CGB2, CGB3, CGB5, CGB7, CGB8, CGGBP1, CHD1, CHD2, CHD7, CHD9, CHMP2B, CIART, CKS2,
CLASP1, CLASP2, CLDN12, CLDN15, CLEC18A, CLEC18B, CLEC18C, CLIP1, CLK1, CLK3, CLK4, CMPK2, CMTR1, CNKSR3, CNPY3, CNST, COBL, COL24A1, COL25A1, COL6A3, COMMD2, COMMD3-BMI1, COMP, COPS2, CPEB2,
CPEB3, CPEB4, CRB1, CREB3L1, CREB5, CREBBP, CREBRF, CREG1, CRELD1, CRISPLD1, CRNKL1, CRY1, CRYZL1, CSF1, CSF3, CSNK1A1, CSRNP1, CTDSP2, CTDSPL2, CTU1, CUL4B, CWC22, CXCL1, CXCL10, CXCL11,
CXCL2, CXCL3, CXCL9, CYLD, DAAM1, DCAF4, DCAF4L1, DCAF4L2, DCLRE1C, DCP1A, DCUN1D1, DDIT3, DDX6, DDX60, DEDD2, DENND1B, DENND4A, DENND5A, DENND5B, DERL2, DFFA, DGKH, DHX34, DHX36, DHX58,
DIPK1A, DLX2, DNAH14, DNAH17, DNAJA1, DNAJA4, DNAJB1, DNAJB4, DNAJB9, DNAJC25, DNAJC25-GNG10, DNASE1, DNASE1L2, DOCK4, DOK2, DONSON, DROSHA, DSE, DTX3L, DUOX2, DUOXA2, DUSP1, DUSP10, DUSP4, DYNLL2,
DYNLRB2, DYRK1A, DYRK2, E2F3, E2F5, ECT2L, EDN1, EEA1, EED, EFCAB3, EFCAB7, EFNA5, EGR1, EHD4, EID3, EIF2AK2, EIF2AK3, EIF4A1, EIF4A2, ELF1, EMSY, ENDOD1, ENO2, ENO3, EPC1,
EPC2, EPN2, EPS15, EPS8, EPSTI1, ERCC6L2, ERG28, ERP44, ESAM, ESCO1, ESF1, ESPNL, ESRRG, ETNK1, EVC2, EVI5, EXOC3L1, EXPH5, FAF2, FAIM2, FAM111A, FAM133A, FAM133B, FAM193A, FANCA,
FANCL, FAP, FASTK, FBF1, FBN2, FBXO38, FBXO39, FBXW7, FERMT3, FGD2, FGF13, FGF17, FGF18, FGFR1OP2, FHIP1B, FKBP3, FKBP4, FLACC1, FLCN, FMR1, FNBP1, FNBP1L, FNDC3A, FNDC3B, FNIP1,
FNIP2, FNTA, FOCAD, FOSL1, FOXJ3, FOXO1, FOXP1, FRA10AC1, FRMD3, FRS2, FRYL, FTCD, FUT8, FXR1, FYTTD1, GABPA, GABPB1, GABPB2, GADD45B, GAL3ST1, GARIN4, GAS2L3, GBP1, GBP2, GBP3,
GBP5, GCA, GCC2, GCM1, GCNT4, GDF15, GDI1, GFM2, GGCX, GIN1, GKAP1, GLP2R, GLS, GMNC, GMPR, GNA13, GNAQ, GNB1L, GNB3, GNB4, GOLGA4, GOPC, GORAB, GPATCH2, GPBP1,
GPR162, GPR180, GPRASP2, GPX8, GRHL3, GRIK5, GRIN3A, GRIP2, GSK3B, GTF2A1, GTF3C3, GTF3C4, GTPBP2, GULP1, H1-4, H2AC4, H2AC8, H2BC10, H2BC13, H2BC21, H2BC4, H2BC5, H2BC6, H2BC7, H2BC8,
H3-3A, H3-5, H3C13, H3C14, H3C15, H3C2, HAPLN2, HAPSTR1, HDAC9, HDX, HEATR6, HELQ, HELZ2, HEMK1, HERC4, HERC6, HES1, HESX1, HGFAC, HHATL, HIBCH, HIGD2A, HIGD2B, HIVEP1, HIVEP2,
HLF, HMGB2, HNRNPA3, HNRNPC, HNRNPCL1, HNRNPCL2, HNRNPCL4, HNRNPH3, HOOK3, HP1BP3, HPRT1, HS3ST2, HSBP1, HSF4, HSH2D, HSP90AA1, HSP90AA4P, HSP90AB1, HSP90AB3P, HSP90B1, HSP90B2P, HSPA14, HSPA4, HSPA4L, HSPA5,
HSPA8, HSPD1, HSPE1, HSPH1, HTR2B, HYCC2, ICAM1, ICAM2, IDO1, IFI27, IFI27L1, IFI27L2, IFI35, IFI44, IFI44L, IFIH1, IFIT1, IFIT1B, IFIT2, IFIT3, IFITM1, IFITM2, IFITM3, IFNB1, IFNL1,
IFNL2, IFNL3, IGIP, IKZF3, IL10RA, IL11, IL12A, IL16, IL18RAP, IL4I1, IL6, IL6ST, ING3, INO80, INTS6, INTS8, INTU, IPCEF1, IRAK2, IRF1, IRF5, IRF7, ISCA1, ISG15, ISG20,
ITGA10, ITGA7, ITGAM, ITGB3, ITGB8, ITLN1, ITLN2, ITPR1, ITSN2, JAK2, JAML, JMJD1C, JMY, JSRP1, JUN, KANSL1L, KAT2A, KAT6A, KCND1, KCNJ14, KCNN1, KCTD6, KDM6B, KIAA0753, KIAA1614,
KIF27, KIF2C, KITLG, KLC2, KLF10, KLF12, KLF6, KLHDC7B, KLHL12, KLKB1, KLRD1, KMO, KMT2E, KRABD5, LAMA2, LAMP3, LAP3, LARP4, LARS2, LATS1, LATS2, LCA5L, LCAT, LCLAT1, LCOR,
LCP2, LEMD3, LEPR, LETM2, LGALS9, LGALS9B, LGALS9C, LHB, LIFR, LIPT1, LLPH, LMAN2L, LNPEP, LNX1, LONRF3, LRIF1, LRP5, LRRC15, LRRC24, LRRC3, LRRC37A, LRRC37A2, LRRC37A3, LRRC37B, LRRCC1,
LRRIQ1, LSMEM1, LSMEM2, LTBP1, LTV1, LURAP1, LYG1, LYRM1, LYRM7, LYST, MACC1, MAFF, MAGI1, MAGI3, MAGOHB, MAK, MAMDC4, MAML2, MANF, MAP1LC3B, MAP1LC3B2, MAP3K1, MAP3K12, MAP3K13, MAP3K14,
MAP3K20, MAP3K4, MAP4K3, MAPK14, MARCKS, MASTL, MB21D2, MBNL2, MCHR1, MCMDC2, MCTP2, MCU, MCUB, MDM2, MDN1, ME2, MED13, MEFV, MERTK, METRN, METTL21A, METTL27, MFSD12, MGA, MIA3,
MIB1, MIB2, MICAL2, MICOS10-NBL1, MID1IP1, MIDEAS, MIER1, MINDY2, MIOS, MIS12, MKLN1, MKNK2, MLEC, MLKL, MMP13, MMP25, MNDA, MNS1, MORC3, MPHOSPH6, MPHOSPH8, MPHOSPH9, MPP2, MRC1, MRPL1,
MRPL18, MRPL33, MSANTD2, MSH4, MT-ATP8, MT-ND3, MT-ND6, MT1X, MT2A, MTCH1, MTERF1, MTHFS, MTUS1, MUC15, MX1, MX2, MYCBP2, MYD88, MYH3, MYO16, MYO7A, MYOZ3, MYRFL, N4BP1, N4BP2L2,
N4BP3, NAA15, NAA16, NADSYN1, NAF1, NAMPT, NAV2, NBL1, NCBP1, NCF1, NCF1B, NCF1C, NDUFC2, NDUFC2-KCTD14, NEB, NEDD4, NEDD4L, NEDD9, NEK10, NEMF, NEXN, NFAT5, NFIL3, NFKB1, NFKB2,
NFKBIA, NFKBIE, NFKBIZ, NHLH1, NIBAN3, NID1, NIPBL, NKPD1, NLRC5, NMI, NMNAT2, NOCT, NOL8, NOP58, NPC1L1, NPFFR2, NPHS1, NPTXR, NPW, NR1D1, NR1D2, NR3C1, NR4A3, NR5A1, NR6A1,
NSD3, NSRP1, NT5C2, NT5C3A, NT5DC3, NUAK2, NUB1, NUDT4, NUDT9, NUFIP2, NUMBL, NUP153, NWD2, OAS1, OAS2, OAS3, OASL, ODC1, OGA, OGFOD1, OGT, OIT3, OMA1, OPTN, OR2B6,
OR51E1, OR52N4, OSM, OTUD4, OVOL1, P2RX6, P4HA1, P4HA2, PAIP2B, PALMD, PALS1, PAN2, PAPOLA, PARP10, PARP12, PARP14, PARP8, PARP9, PATL1, PATL2, PAXBP1, PCBD1, PCDH17, PCF11, PCGF5,
PCMTD1, PDCD1LG2, PDE10A, PDE4D, PDIA2, PDIA6, PDLIM3, PDP1, PDS5A, PER1, PER2, PER3, PEX12, PGAP1, PGGHG, PGRMC2, PHACTR4, PHAF1, PHC3, PHF11, PHF14, PHF20, PHIP, PHLPP1, PHLPP2,
PI4K2B, PIGA, PIGF, PIK3AP1, PIP, PIP4K2A, PIP5K1A, PKD1, PKN2, PKNOX1, PKP4, PLA2G4C, PLA2G6, PLAU, PLAUR, PLD1, PLEKHG2, PLIN4, PLK2, PLOD1, PLOD3, PLPBP, PLSCR1, PLVAP, PLXNA3,
PMAIP1, PMEPA1, PML, PNPT1, PNRC1, POLG2, POLK, POU2F2, PPDPF, PPID, PPIG, PPIL4, PPM1D, PPM1J, PPM1K, PPME1, PPP1R12A, PPP1R15A, PPP1R15B, PPP2R2A, PPP2R5E, PPP4R1, PPP4R2, PPP4R3A, PPP4R3B,
PRAM1, PRDM6, PREPL, PRICKLE1, PRICKLE2, PRKCH, PRPF38A, PRPH, PRRG4, PSD3, PSPN, PTBP2, PTCH1, PTGES3, PTGS2, PTOV1, PURA, PUS10, PWWP3A, PXK, PXT1, PYGM, PYHIN1, QKI, QRICH2,
RAB13, RAB21, RAB30, RABEP1, RABGAP1L, RAC3, RAD51AP2, RAD52, RALGPS2, RANBP10, RANBP2, RAPGEF2, RASEF, RASGEF1B, RASGRF1, RASGRP3, RASSF10, RASSF6, RB1CC1, RBBP5, RBBP6, RBM11, RBM12B, RBM14, RBM14-RBM4,
RBM15, RBM25, RBM26, RBM27, RBM39, RBM48, RBMS1, RBMX, RC3H1, RCC1, RCN3, RDH10, REL, RELB, RELN, RESF1, REV1, REV3L, RFX2, RGCC, RGS1, RGS5, RGSL1, RICTOR, RIF1,
RIGI, RIOK3, RIPK2, RIT1, RLF, RLIM, RMND5A, RND3, RNF103, RNF111, RNF112, RNF144B, RNF169, RNF213, RNFT1, ROCK1, RORA, RORB, RPAP1, RPAP2, RPF2, RPGR, RPRD2, RPS27L, RSAD2,
RSBN1L, RSF1, RSKR, RSRC2, RTP4, RUFY4, RUNX2, SAMD15, SAMD4A, SAMD9L, SAMTOR, SATB2, SCAF8, SCAMP4, SCLT1, SCO2, SCOC, SDF2, SEC11C, SEC24A, SEC62, SEMA3A, SENP1, SENP6, SEPTIN4,
SERP1, SERPINH1, SERPINI2, SERTAD1, SERTAD2, SETD2, SETX, SGMS2, SH2B3, SHD, SHFL, SHROOM1, SIRT1, SIX5, SKIL, SLC10A6, SLC15A3, SLC16A13, SLC19A2, SLC22A1, SLC23A3, SLC25A13, SLC25A28, SLC25A51, SLC25A52,
SLC26A6, SLC26A7, SLC30A1, SLC33A1, SLC39A10, SLC3A1, SLC3A2, SLC43A2, SLC46A1, SLC5A3, SLC5A6, SLC8A2, SLCO5A1, SLF2, SLFN12, SLFN12L, SLFN5, SLFNL1, SLK, SMAD1, SMAD6, SMC4, SMCHD1, SMCO2, SMIM18,
SMIM31, SNAP23, SNIP1, SNRNP48, SNRPB2, SNX16, SNX3, SOCS1, SORBS1, SOX4, SOX6, SP100, SP110, SP140, SP140L, SP4, SPACA9, SPACDR, SPAG17, SPAG9, SPART, SPATS2L, SPDYA, SPEF2, SPIRE1,
SPR, SPRED1, SPRED2, SPRED3, SPTLC2, SQSTM1, SREK1, SRFBP1, SRGAP1, SRSF1, SRSF3, SRSF7, SSC5D, SSTR2, ST13, ST13P4, ST13P5, STAG1, STARD5, STAT1, STAT2, STAT6, STEAP4, STIP1, STK17B,
STX11, STX19, STX1B, STXBP1, SUCO, SUGT1, SUZ12, SWT1, SYNJ1, SYVN1, TAB3, TAF1, TAF12, TAF1D, TAF1L, TAF4B, TAGAP, TBC1D15, TBC1D22B, TBCK, TBK1, TBL1XR1, TBX4, TCAP, TCERG1,
TCF7L2, TCIM, TCP1, TCP11L2, TDRD7, TENT4B, TENT5A, TESC, TET2, TET3, TEX29, TFCP2, TFRC, TG, TGFB2, TGS1, THAP2, THAP3, THBS1, THEMIS2, THNSL1, THSD7A, TIAM2, TICAM1, TIPARP,
TJAP1, TLE4, TLK1, TLK2, TLR3, TLR5, TM2D2, TMA7, TMA7B, TMC6, TMCO4, TMEM119, TMEM140, TMEM156, TMEM170A, TMEM171, TMEM269, TMEM62, TMEM87B, TMEM88, TMF1, TMOD4, TNFAIP2, TNFAIP3, TNFAIP6,
TNFRSF10A, TNFRSF10B, TNFRSF10C, TNFRSF10D, TNFRSF9, TNFSF10, TNFSF13B, TNNT2, TOB2, TOGARAM2, TOPORS, TOR1AIP1, TOR1B, TPPP, TRA2A, TRA2B, TRAF2, TRANK1, TRAPPC5, TRIM14, TRIM21, TRIM25, TRIM36, TRIM38, TRIM52,
TRIML2, TRIP11, TRIP12, TRMT10A, TRMT112, TRMT13, TRPS1, TSC22D2, TSPAN13, TSPYL4, TTC17, TTC21B, TTC36, TTF1, TUBB1, TUBB3, TUBE1, TUT7, TXK, TXLNG, TYMP, TYW5, U2SURP, UBA2, UBA6,
UBAP1L, UBASH3A, UBE2B, UBE2D1, UBE2D3, UBE2L6, UBE2U, UBLCP1, UBN2, UBQLNL, UBR2, UBR5, UBTF, UCP3, UGCG, USP15, USP18, USP21, USP25, USP31, USP41P, USP42, USP45, USP47, USP6NL,
USP7, USP9X, USPL1, UTP15, UTP6, UTRN, UVRAG, VASH1, VASH2, VCPIP1, VIRMA, WAC, WAPL, WARS1, WASHC4, WBP1, WDFY1, WDFY4, WDR33, WDR35, WDR43, WDR6, WDR87, WEE1, WFDC11,
WFIKKN1, WFS1, WHRN, WNK1, WNK4, WTAP, WWC2, XAF1, XKR8, XPO1, XPO6, XRN1, YJEFN3, ZBP1, ZBTB1, ZBTB10, ZBTB11, ZBTB2, ZBTB20, ZBTB21, ZBTB33, ZBTB38, ZBTB41, ZBTB43, ZC3H12C,
ZC3H13, ZC3H15, ZC3H18, ZC3H4, ZC3H7A, ZC3H8, ZC3HAV1, ZCCHC2, ZCCHC8, ZDHHC17, ZFAND4, ZFP2, ZFYVE16, ZGLP1, ZMYM1, ZNF117, ZNF124, ZNF136, ZNF143, ZNF184, ZNF189, ZNF267, ZNF274, ZNF280D, ZNF292,
ZNF317, ZNF329, ZNF333, ZNF334, ZNF341, ZNF385C, ZNF397, ZNF420, ZNF462, ZNF471, ZNF473, ZNF490, ZNF507, ZNF518A, ZNF532, ZNF569, ZNF583, ZNF595, ZNF608, ZNF638, ZNF639, ZNF644, ZNF646, ZNF654, ZNF670,
ZNF708, ZNF716, ZNF718, ZNF726, ZNF728, ZNF732, ZNF768, ZNF878, ZNF879, ZNF880, ZNF90, ZNFX1, ZNHIT6, ZSCAN22, ZSCAN26, ZSWIM6

Study: PMC8765667
